Organism: Homo sapiens
Source: Harmonizome dataset DISEASES Text-mining Gene-Disease Association Evidence Scores
Set type: disease
Association: gene-disease associations from automated text-mining of biomedical literature
Measurement: association by text-mining

Genes (1629):
GNRH1, SERPINH1, PRL, FSHR, AMH, SHBG, FOXL2, PGR, ESR1, BMP15, GDF9, POMC, TRH, INS, IL6, FMR1, LEP, HOXA10, IL1B, CXCL8, NOBOX, SULT2A1, ZP3, TNF, IGF1,
ESR2, PAEP, CSH1, F5, CSH2, CYP19A1, AFP, HSD17B2, CRP, ARID1A, NR5A1, PGF, IGFBP1, STAR, CD4, PTGS2, CD3E, HSD17B1P1, FOXP2, HSD3B1, SRY, ALB, VEGFA, INHA, HSD17B1,
POF1B, FN1, CD79A, FIGLA, AR, CRH, IL1R2, GALT, CCL2, IL1A, MMP9, TLR4, F2, LHCGR, WFDC2, SERPINC1, MMP2, HPR, APEH, HP, MTHFR, PTEN, TP53, ALPP, ALPG,
ALPL, FLT1, GPR3, IGFBP3, PAPPA, PHGDH, LGALS1, KISS1R, PROS1, FST, TIMP1, SLC26A3, SLPI, EZR, ZP1, BGLAP, HSPD1, KCNJ1, OXTR, CALB2, CYP17A1, REN, GNRHR, PLG, GHRH,
PTER, SRPX2, CPVL, KRT7, AKR1C1, TRPC6, SLC12A1, GSTM1, ICAM1, ADAMTS19, F3, AHR, GNRH2, GHRL, PTGER4, TCHH, HSD17B6, HLA-C, TLR2, RHCG, STRADA, HOXA11, SEM1, ARHGAP33, TGFB1,
MMP1, PCNA, NGF, MMP3, OR10T2, NCAM1, CYP1A1, CLCNKB, CD68, NPY, LHX8, DIAPH2, NR2F2, MIF, WT1, PGRMC2, DACH2, VEZT, HNF1B, NANOS3, CXCL5, CDH1, ZP2, PROK1, TRIM61,
NOTCH1, PTGES, IL10, TIMP2, CYCS, SERPINE1, KDR, GSTT4, BAX, GSTT1, INSR, AMHR2, FLNA, LHB, SP6, NR0B1, FASLG, HRAS, OTULINL, HSD17B3, AMFR, ANGPT2, AKR1C3, OR4F29, ACE,
CASP3, KISS1, CEP85, AQP8, PPARG, PLAU, AKT1, ZP4, BIRC5, GLS2, FOXP3, PIK3CA, PAX8, BSND, PEPD, CYP2B6, GPER1, IFI30, VWF, COL18A1, PPP2R1A, LEPR, IGFBP2, LARS1, IL2,
IL1RAP, SERPINA6, GH1, OVGP1, CAT, CDKN2A, SOHLH1, CYP1B1, IL1RN, LPCAT4, RFPL4A, MXRA7, H1-8, FER1L6, TNFRSF1A, LY96, OR10K1, KLF9, JUN, MPO, IL1R1, NRAS, NR3C1, GYPC, MAPT,
SRD5A2, TSPO, AQP1, TLR1, MMP8, EBAG9, CXCL10, TLR6, FTL, PGRMC1, HLA-G, ANXA2, DSPP, SOD2, FTH1, GFER, PTH, BRCA1, MMP7, LAP3, LTF, MCM8, AVP, AQP3, ACTB,
PSG8, GOT1, DUSP2, KRT20, GREB1, KRAS, RB1, FBXO5, AHRR, STAG3, SOHLH2, GOT2, NR5A2, FGF9, THBS1, BRCA2, AGT, CRHR2, SPTB, ZFY, ACTG1, CYP21A2, CD44, SOX9, LNPEP,
ITGA2, STRA6, C3, NPS, CD69, ANGPT1, TNFRSF1B, HSD11B2, CSF1R, MTOR, AGO2, HSPA4, CXCL12, TF, FOXO3, STS, NUDCD2, BRSK1, AQP9, CALCA, HBA2, MCAM, INHBA, NOS3, AHSG,
ARSH, CRHR1, OR10K2, CCN1, DENND1A, SHOX, ALLC, EXTL3, F7, PSG9, OR10R2, UCN, PLA2G1B, ERBB2, TCEAL4, PTGES3, NPPA, PTGER2, GDF3, DUSP29, SERPINF2, SRD5A1, TFPI2, SPP1, DNTT,
CD163, TERT, AKR1C2, PDIK1L, SERPINA7, PSMC3IP, PER1, MAD2L2, NLRP5, PRAMEF6, STX5, PYY, KITLG, CXCL1, GAN, NXF5, CD34, IRF2BPL, CCR1, S100A8, OR2T33, BMP4, F2RL1, ANXA5, GC,
OR6B2, IGF2, APOH, IPO13, TGFBR3, SULT1E1, ACP3, ADAMTS16, EIF4ENIF1, TRIM40, SPOCK2, SST, FGF2, AIRE, TG, CDKN1C, HBA1, MNX1, HHLA1, TGIF2LY, PRF1, DCPS, NDUFS7, TMOD3, PHB2,
SMAD2, PPIG, CNTN5, BNC2, IL18, GPX1, HOXA13, MEIG1, PNP, GPX5, XPNPEP2, GPX4, LIG3, S100A12, PAX2, ANG, SGPP2, PROP1, GAPDH, SYCE1, NANOG, SPHKAP, HPGD, SPAG5, SLC22A23,
S100A13, IL4, NFKB1, CAMP, EMX2, MET, TIRAP, MRPL1, NRIP1, GREM1, BRD2, TPO, TAGLN, HPSE, CDH5, PROKR2, COG2, DEFB4A, VEGFC, BSG, TAC1, MYL7, FCRL3, NAA50, GET4,
F8, BDNF, MMP27, DEFB104A, PABPC5, MUC1, TMEM245, ZBTB7C, DEFA5, HSD17B13, MMP14, TNC, FGF1, PTH1R, PKHD1, TNFRSF4, ITGB1, SPO11, CXCR1, HSD11B1, ACRV1, RBM43, TSPY3, TSPY10, KRT18,
APOA1, GPHRB, GPHRA, CLSTN2, IGF2R, MAPK3, RMI2, PRLR, LYZ, PARK7, IHH, RNF10, PID1, AFM, THY1, CDH2, INHBB, TH, HSDL1, TRPV1, MKI67, CSF1, MGAM, WDFY2, CTNNB1,
EGFR, BCL2L1, MSH4, TNFRSF11B, ELANE, CP, GPC3, ESAM, ATAD2, UTF1, DAZL, FLNB, RNF144B, EIF2B3, MUC16, FGFR2, SOX15, CCN2, RENBP, NAT2, FSHB, MAGEE1, SOX2, GSTA1, PGK1,
RRS1, CCL3, HSD3B2, MDK, DNAJA3, ZFX, COMT, ITGB3, PLOD2, VDR, CA2, GCM1, FOS, TYMP, BCS1L, S100A9, NUDT10, COL16A1, BRWD3, DHX9, ITGA6, TOX2, IL16, EHD4, MN1,
TRIM36, GSTA3, GSTA2, CHRFAM7A, GSTA4, GTSF1, CYP11A1, FGD3, NFKBIA, FOXO1, DEFB104B, FUCA2, DEFA1B, DEFA1, STAT3, ZDHHC15, PPARA, KIR3DL1, FABP5, ITGB5, CCR5, NME1-NME2, PLAT, ESX1, DEFB1,
ASAP3, DHH, DIS3L2, GBGT1, POLG, SPIN1, C1GALT1, SLC2A1, WNT7A, IFNG, GSTP1, MTHFD1, TTR, NANOS1, DEFB103A, IGSF3, NEXMIF, LPA, RXFP1, DRD2, NXF3, PRKAA1, MSI2, GNRHR2, MPIG6B,
SELE, KLF11, PLEK2, SYTL2, QTMAN, GLB1, CRTC2, KIR2DL3, CFAP74, LARGE2, CD86, TAAR8, ATAD3A, BAZ2A, FLCN, DRAM1, NPFFR1, NTRK2, TSPY1, RMI1, APOB, FUT4, CALD1, PTPN22, FBLN1,
LAMC1, HBD, PCYT1A, SLC2A4, BZW1, ITGB7, ERBB4, MTM1, VCAM1, KIR2DL1, HIF1A, TXNL4B, IL2RA, CLDN5, FUT2, SDC1, HES2, GZMK, CNTN3, TRIM37, FGFR1, CCND1, NAMPT, PRRC2A, SMR3A,
IL33, INSL4, EPHX1, AKR1D1, DEFB103B, CSF2, ACP1, PARD6B, FLAD1, PTGER3, ADM, SLC12A3, TLR9, PABPC4, SALL4, SULT1B1, CYP2C19, NAALAD2, TFPI, PTBP3, CA1, SYP, CD209, OSR2, ZNF711,
HBB, NME2, CENPC, ADIPOR1, CEP104, TAGLN2, SLC67A1, CD19, CGB3, SP8, CGB8, PI3, NAA15, THBD, C8G, TNNT1, BAK1, CTSA, HRK, BLK, EHF, GIN1, CLEC2A, SCARA5, MAPK10,
GGCT, SERPINA9, GP5, MCM7, FGR, SLC16A4, GP6, SYN3, THEM4, SPARC, ALAS1, ENTREP3, CD83, PRAMEF12, LAX1, LXN, PIWIL1, ZMPSTE24, AQP11, CD59, CGRRF1, CNN1, URI1, PKIB, ACSBG1,
NDUFA12, PPARGC1B, DAP, PEX10, ARRB1, FRRS1L, HSP90AB1, COL5A2, MCM2, DYNC1I2, ACSM2A, POLB, OR5K2, TOP2A, PHF1, GGT1, NXN, MTMR14, NCOA1, ALG8, DDHD2, PROZ, CA3, ARHGEF2, FARSA,
TNFRSF14, ALG12, PSTPIP2, GBE1, FGFR3, RIPK2, FUCA1, PAF1, KAT8, CITED1, YME1L1, ITM2A, SHOC2, CAB39, IRAK2, FOXRED1, FPGS, MAGT1, NPTXR, TEF, WNT10A, PLAGL1, APOLD1, PRKACB, DLX3,
KCTD11, POLR2G, FGF10, BGN, CAPNS1, CSPG5, LBP, SZRD1, SLC16A3, RAB3D, SLC25A5, MBP, GRHL1, DGKB, MIXL1, CLEC3B, PROM2, CR2, PKD1, TSEN54, S100A14, GNPTG, AGER, SUCLG2, DACT3,
UBC, GPLD1, MYO1E, SFTPC, EDN2, FEZF1, HSPB7, KLK8, CRHBP, EFNB2, BCAS3, GRAP2, SIGIRR, PZP, DNMT3L, CCNE1, DUSP9, HPCAL1, KIT, DIS3, CD300A, FNDC1, PTGIS, MATN1, TMEM216,
CXCL13, KIF22, CHRNG, STK11, DMRT1, MAMLD1, NTN4, CCL8, CARD8, MYO5B, PLOD1, HSF4, PSMC3, B4GALT5, TLR5, IKZF3, HDAC11, HLX, PXDN, G6PC1, CRTAP, SLAMF7, SLC5A7, HMGB1, P3H1,
KCNJ12, DDX53, SLC25A6, WRN, CYP3A7, HEXD, EFNA1, TBX4, NEB, TMEM70, MYD88, SLC38A1, NDUFS1, CCL14, SERPINB2, RARRES1, FOSL2, HOXB6, C11orf40, BTC, FMN1, PRKAA2, COL5A1, SLC38A2, PHLDA2,
OAZ3, FEZF2, TNXB, PIGR, EFNA2, TNXA, STAT2, ZBTB32, PLA2G10, DCAF6, F12, ADGRV1, FBN1, NPAS4, UBA52, ARR3, CPN1, ITGAL, EIF2B1, SERPINA10, CCND2, CXCL9, NXF2B, NXF2, PRDX6,
FSTL3, ACSL6, ARHGAP15, UST, LARS2, UBR5, MRPS22, IFT122, MTX1, ACHE, UMODL1, NMB, UBB, SFTPB, SNRPD1, CLMP, NANOS2, TNFRSF11A, LDB3, SLC29A4, FUT1, ZFP36L2, TREM1, AFF2, POU5F1B,
SLURP1, UHRF2, SHH, FBXO42, CCL4, SEMA5A, LORICRIN, RHD, CUTA, RBBP8, SLC43A2, GPX3, EIF2B2, GALE, IMMP2L, DCT, HS6ST2, SET, RER1, MIB2, SGMS2, BMX, ADD3, PTGES2, PDZK1,
KLK15, NAGLU, FBN3, GAB2, SERBP1, NCS1, NPHS1, OTOA, USP9X, LMNB1, AMER1, CPEB1, THAP3, GNLY, DPEP1, CSTA, DACT2, KAT2A, HRC, SIX2, SELPLG, FUT3, MAEA, STIL, EMILIN1,
POU2F3, REV1, SETD1A, DFFB, PPP1R14A, ADAMTS4, PHB1, COL3A1, IGLV5-52, CFD, MKS1, SLC25A16, PCMT1, MUC6, ADD2, DUSP12, SPRR3, FNDC3B, TBX22, HLA-DQB1, HLA-E, GLE1, TMEM67, PER2, SUMF2,
RHCE, SEMA6C, HS6ST1, HSD17B4, FOXE1, MYLK, DLAT, DIO3, RSPO1, DFFA, DCN, ASCL2, ABCB7, AKAP13, PLCB1, ABCC9, GPR83, SMUG1, CA10, HDX, CSN1S1, C1QTNF12, SAMD9, IGLL1, GAS6,
COPB2, TACC3, HAAO, FGFBP1, KCNC3, DLX4, NR6A1, MITF, HOXA4, CETN1, CDC5L, MAP1LC3B, SLC2A6, SCGB1A1, NGFR, NDUFS4, BMP2K, IRX6, STC1, STX2, FOXJ1, KLK7, RBM15, GUSB, PAPSS2,
SHF, BLVRB, IGLL5, ACTA2, IL18BP, STX1A, CACNA1B, CKMT1A, CDX2, TBX3, BRD4, HSPG2, PLA2G2A, ST14, PFKL, PKD1P6, F2R, MTMR12, CKMT2, AURKAIP1, CEACAM1, TMSB4X, ANGPTL6, FANCF, MARK2,
AK6, STRA8, PMM2, BBS9, MX2, PCM1, RPS27A, CDIPT, CKMT1B, MED25, IGSF6, CLDN11, CBR1, ISG20, DLX6, CX3CR1, TYMS, GALK1, CSNK1D, DYRK1A, TSN, PADI4, HOXA5, KLHL27, LST1,
PEBP1, YBX1, ARRB2, RERE, SERPINB6, NRF1, SAP18, IFIH1, MUC5B, PTGIR, SLC75A1, KRT5, B3GAT1, ID2, TRHDE, UCN3, CCL20, P2RY14, SLK, NEUROD1, KLRG1, ATP1A1, LY75, ADH1A, CANX,
LMNA, APOE, HLA-DRB1, PDGFRB, NOS2, BNIP2, ACE2, IRF6, IL19, CKB, FCER1G, CD276, HLA-B, ANXA4, CRIPTO, LAMA5, NSD2, PTHLH, GSTZ1, CCL5, FES, SIRPA, S100B, NDUFS3, APP,
TIE1, SELL, RASSF2, GDNF, NELFCD, KLK3, DHCR7, ADAM22, MRPS7, EPHB4, SLN, PAFAH1B1, PLAAT4, EFEMP2, VRK1, TBX1, ABCA12, ARSL, GATA4, FLT4, TPH1, NHERF2, GATA5, PTGFR, MEOX2,
SLCO4A1, CYP2A13, TPPP, CYP11B1, FOXF1, TARDBP, COL4A2, ERCC6, SPINT1, HES4, ACTA1, HBEGF, PTS, POU3F4, TBX2, TEAD2, FANCD2, GSK3A, HTR1F, PTPN11, TREH, UBQLN2, RUNX3, LRP5, DCTD,
PPARGC1A, MED1, DBH, MIRLET7D, PIR, WNT5A, PCK2, SLC6A6, DPAGT1, SRRM2, CRABP1, PRSS8, CASP14, TCOF1, MED29, LGALS13, LIPE, ULBP2, ENO2, TALDO1, TGIF2LX, SOCS5, ORM1, PIGF, FBLN5,
BMPR1B, CLOCK, NAGA, UGP2, RET, CYP26A1, IMPA1, TEK, UGT2B7, AREG, CYGB, COL2A1, NPTN, ASAP2, PARVA, RNF19B, PAX4, MOGS, CDC37, NOG, RD3, EPHA2, COL1A1, DAND5, SLC16A2,
SLC32A1, SLC19A1, IRX3, MLANA, SRC, HOXD13, CDC42, VMP1, ANOS1, CXADR, RGS5, PIDD1, PSIP1, MKKS, PRKCA, ANKRD11, FABP9, HES5, CSAD, TMBIM4, TSHB, PAX3, UGT2B28, RYR1, CORIN,
ADAMTS2, DYNLRB1, IRAK3, COX5A, RHEB, ROCK2, FKBP4, CFL1, PFKFB3, DMBT1, KNL1, H2AC20, H2AC18, H2AC19, ALDH7A1, POU2F1, ITGA3, STING1, TTC34, JAZF1, SCN11A, RB1CC1, SGPP1, MAP4K4, PCK1,
ST3GAL4, HSPA9, LIN7A, CRYAB, SPATA21, BHMT, CLDN6, PDE8A, SOCS3, CDCA2, HOXB7, PTGS1, CA12, KIF1B, YBX2, WDR20, ESCO2, AP1M2, CRABP2, POU5F1, DHDH, LAMP1, GREM2, GJA1, LHX9,
CA5B, PRIMA1, PGLYRP1, AKR1C4, SEBOX, TP63, BAG3, HGF, ATG16L1, TAS1R1, MSH5, IRGM, NFE2L3, DPPA2, FBXO17, CYTL1, MEPE, TBXA2R, EIF2B5, MIB1, HMX1, SUZ12, CRISPLD2, GALP, CSF2RA,
PLEKHG5, GPT, CAPN7, ASTN2, COL1A2, PPP1R12A, DDX20, RPS18P12, ROM1, RARRES2, CDX1, RPS18, SCNN1G, MRGPRX2, ZC3H13, SGCZ, CHDH, ACKR5, AP2M1, SULT1A1, PPT1, CXCL11, RPS23, SGMS1, THADA,
ASGR2, NNAT, RAB37, ADIPOR2, FBXL20, CHD7, RNF112, H6PD, FOLR1, SELENOH, ENHO, GPR18, GAP43, FUS, ACOT13, INTS11, BIN1, CAMK2B, ZFYVE9, NCOA2, SAMD11, ASGR1, ROCK1P1, CITED2, CD244,
CD14, PROC, ALDH1A2, LCN2, PRDM1, MGST1, CDK11A, ITGB4, TXN, ST8SIA2, AMPH, MTR, HTR1D, TJP1, HNMT, OPRD1, GHRHR, MX1, THBS4, MIR15B, ITGB2, LPAR2, DRD3, EPAS1, PAICS,
PEG3, HMOX2, CADM2, RERG, HAVCR2, CCS, SH3BP5, NAT1, PAX7, POLI, ADRA1B, BMP5, MSN, CFI, RAMP2, PLBD2, ROCK1, ERRFI1, ATM, DDC, SLC2A9, SULT2B1, DNMT3B, SPATA7, OLFML3,
RAB12, ZFP42, INSIG2, IL22, IDO1, TPM3, LRP4, NR1H3, PIAS1, ZNF436, PTGER1, MAP2K1, SAR1B, SFRP4, RPS6, MST1, CCL25, DLK1, ASPH, LPAR3, BBS1, KLRD1, P2RX3, BHMT2, TRIM25,
BANF1, KCNJ13, LOXL4, GGN, IFNAR1, AGA, DNMT3A, NCOR1, ZEB2, NAPEPLD, NTF4, THEM5, HRH2, HDAC2, ITGB8, CALM3, SLC18A2, CALM2, DAZ1, SPTA1, HIF3A, IL15, HEXA, WNT3, NRP2,
CCL16, HLA-DPB1, CALM1, PARP3, NDUFAB1, NUMBL, SRA1, MRPL49, SLC17A5, PKM, CNTNAP2, SLC2A3, MYRF, DECR1, CYP2A6, MIR133B, VASP, HMGCR, B2M, LTA, LPP, CBS, IL33R, WNT1, CISH,
AGGF1, LHX1, IGLV2-14, RAG2, BECN1, CFLAR, CXCL6, GH2, CACNA1F, GAL, EIF2AK3, ITGB6, NCR3, SSH1, ADCY2, CHKA, ARHGEF19, IFNAR2, MIR183, WDR13, NHS, PDX1, PDPK1, MLX, PCDH17,
AXL, IRAK1, B3GAT2, COL4A6, HDAC5, OR3A1, MLH1, RBBP7, RPL19, HHIP, FOXA1, TSC1, ITGAX, NTSR1, ENAM, WAC, GCLM, PDPN, ENO1, MAP2K7, MIR187, SGCE, FAT1, SPI1, YES1,
PTPRR, CNP, DAZ2, ATRX, CLDN4, PROCR, SOCS2, RICTOR, FCHSD2, PCSK1, PROK2, DLX5, IGHV3-30, CHST4, CTSC, PEG10, GOPC, CXCL2, TNNT2, ADAMTS1, AKT2, ASAP1, PF4V1, JPT1, CKAP4,
CFTR, SUV39H2, BCKDHB, MACROD2, SKP2, CTSS, CD82, GRM1, IL5, ABO, ACACA, PLIN1, RBP1, FBP1, LAMC2, ADK, PRDM2, CASP6, MIR145, SOX3, GP2, RARB, CCNB1, HSPE1, PDYN,
NMUR2, BCKDHA, SHANK3, PIK3CG, H2BC26, YWHAQ, HLA-DMA, HOXB2, IGKV1-17, H2BC18, CKM, EEF1D, WARS1, H2BC1, EPCAM, H2BC5, H2BC9, ROBO1, MAPK8, MBTPS1, FDPS, SOS1, DNASE1, ARNT, DNER,
SLC2A8, SLC17A6, LCK, KLHL21

Gene list: female reproductive system disease
A reproductive system disease that impairs the ability to reproduce and is located in the uterus, vagina, cervix, ovaries or fallopian tubes. (Human Disease Ontology, DOID_229)
